X-linked cone-rod dystrophy 1
Rattus norvegicus, Alliance of Genome Resources disease annotations

A cone-rod dystrophy that has material basis in mutation in an alternative terminal exon 15 of the RPGR gene on chromosome Xp11.

Identifier: DOID:0111008
Synonyms: COD1; CORDX1; X-linked cone dystrophy 1; X-linked cone-rod dystrophy, type 1
Parent terms: is a cone-rod dystrophy; is a X-linked monogenic disease; is a retinitis pigmentosa
Evidence codes: IEA electronic annotation

Associated genes (1):
- Rpgr (retinitis pigmentosa GTPase regulator): implicated via orthology, IEA based on RPGR (Hsa)
